17131328-TableII
Homo sapiens, Enrichr library GeneSigDB

Study: PMID:17131328
Set type: gene signatures transcribed from tables of published papers
Resource: https://pubmed.ncbi.nlm.nih.gov/22110038/

Genes (31):
TALDO1 HM13 TRAF3 C2orf42 GCSH PPP1R2 FUBP3 NUF2 PPP4R1L HAVCR1 IMPDH2 ST7 AP2M1 PSPH FAM120A KCND3 ALDH7A1 TDH TCEA1 IMPDH1 PCLAF DMAC2L CTAG2 TRIM3 EIF2AK1
SUGT1 ADCY6 EYS UGT2B4 DBF4 RRM1
